Organism: Homo sapiens
Source: DSigDB
Evidence: approved drug, ChEMBL activity

Targets (1):
- AQP4 (aquaporin 4)

Compound: topiramate
